microRNA set: RP11-286N22.8
Species: Homo sapiens
Database: miEAA, NPInter mature

microRNAs (7):
hsa-miR-199a-5p hsa-miR-199b-5p hsa-miR-3129-5p hsa-miR-376a-3p hsa-miR-376b-3p hsa-miR-377-3p hsa-miR-877-3p
